acanthosis nigricans
Xenopus laevis, Alliance of Genome Resources disease annotations

A pigmentation disease characterized by velvety, darkening of the skin usually in intertriginous areas.

Identifier: DOID:3138
Synonyms: Acanthosis Nigrican; keratosis nigricans
Parent terms: is a pigmentation disease; is a Melanosis
Child terms with annotated genes: Beare-Stevenson cutis gyrata syndrome (2); Crouzon syndrome-acanthosis nigricans syndrome (2)
Evidence codes: IEA electronic annotation

Associated genes (5):
- fgfr3.L (fibroblast growth factor receptor 3 (achondroplasia, thanatophoric dwarfism) L homeolog): implicated via orthology, IEA based on FGFR3 (Hsa)
- fgfr3.S (fibroblast growth factor receptor 3 (achondroplasia, thanatophoric dwarfism) S homeolog): implicated via orthology, IEA based on FGFR3 (Hsa)
- slc2a3.L (solute carrier family 2 member 3 L homeolog): marker via orthology, IEA based on SLC2A3 (Hsa)
- tbc1d4.L (TBC1 domain family member 4 L homeolog): implicated via orthology, IEA based on TBC1D4 (Hsa)
- tbc1d4.S (TBC1 domain family member 4 S homeolog): implicated via orthology, IEA based on TBC1D4 (Hsa)

Further genes annotated to more specific terms (2):
fgfr2.L, fgfr2.S
